inflammatory bowel disease, immunodeficiency, and encephalopathy
Homo sapiens, GenCC gene-disease validity submissions

Identifier: MONDO:0032601

Genes (1):
- TGFB1 (transforming growth factor beta 1): limited (autosomal recessive, Ambry Genetics); limited (autosomal recessive, ClinGen) PMID:1436033 PMID:17481928; strong (autosomal recessive, Labcorp Genetics (formerly Invitae)) PMID:29483653; supportive (autosomal recessive, Orphanet) PMID:29483653; 1 more
